GO term: 3'-5' exonuclease activity
Species: Nakaseomyces glabratus CBS 138
Database: Gene Ontology annotations
Description: Catalysis of the hydrolysis of ester linkages within nucleic acids by removing nucleotide residues from the 3' end.
Identifier: GO:0008408
Synonyms: 3'-5'-exonuclease activity
Parent terms: is a exonuclease activity
Child terms with annotated genes: 3'-5'-RNA exonuclease activity (3); 3'-5'-DNA exonuclease activity (1)
Aspect: molecular function
Evidence codes: IEA electronic annotation

Genes annotated directly (2):
- CAGL0I07931g: enables, IEA
- CAGL0E02585g: enables, IEA

Further genes annotated to more specific terms (4):
- CAGL0H04411g
- CAGL0H06149g
- CAGL0M11220g
- POP2 (CCR4-NOT core DEDD family RNase subunit POP2)
